# chemostat culture

Organism: Homo sapiens
Source: Harmonizome dataset TISSUES Text-mining Tissue Protein Expression Evidence Scores
Set type: tissue
Association: protein-tissue associations from automated text-mining of biomedical literature
Measurement: association by text-mining

Culture using an apparatus in which the environment is so controlled that bacterial populations are maintained in a steady state of continuous cell division in a constant environment. (BRENDA Tissue and Enzyme Source Ontology, BTO_0001982)

Genes (102):
CBS, ACSS2, IDNK, PIRT, ADH5, CST11, IDH2, MDH2, MDH1, PKLR, KLK11, GK, DECR1, PKM, RPL31, PFKM, SLK, PC, PEX12, CLEC3A, PEX13, PEX3, CLEC2B, CLEC10A, FBP1,
PGK1, GPD1, XDH, SLC25A6, PEX1, PEX10, CS, PEX6, IMMT, PEX14, RPE, ACAA2, PEX2, INF2, SLC16A4, REL, GPI, GAPDH, CPSF4, HK2, PEX19, TKT, GALK1, TPI1, ACYP1,
ACYP2, MSR1, BIK, MMUT, LOXL2, ACAA1, SLC25A20, CAT, SLC2A5, SDHC, MGAM, G6PD, HK1, ABHD14A, AGA, LDHAL6B, SHMT2, PGAM2, ZYX, CA8, PGAM1, WNK1, ADH1A, BPGM, PDC,
GPT, TAPBP, DLD, TALDO1, LDHAL6A, FEN1, PAOX, GLB1, CHL1, GLUL, FXYD1, SHMT1, HADHA, KLF2, KIR2DL3, PKD1P6, CES1, KIR2DL1, DAO, PLAT, LYZ, LDHB, FUT2, LDHC, SIRPA,
MAEA, CA3
